# Ncl

Organism: Mus musculus
Source: miEAA, miRTarBase mature

microRNAs (35):
mmu-miR-24-3p mmu-miR-709 mmu-miR-3073a-5p mmu-miR-15a-5p mmu-miR-322-5p mmu-miR-195a-5p mmu-miR-291a-3p mmu-miR-3102-3p mmu-miR-3470b mmu-miR-295-3p mmu-miR-3058-5p mmu-miR-3060-3p mmu-miR-706 mmu-miR-3082-5p mmu-miR-497a-5p mmu-miR-302d-3p mmu-miR-1907 mmu-miR-503-5p mmu-miR-302b-3p mmu-miR-129-5p mmu-miR-294-3p mmu-miR-16-5p mmu-miR-302a-3p mmu-miR-759 mmu-miR-1195
mmu-miR-668-3p mmu-miR-3087-3p mmu-miR-129-2-3p mmu-miR-5120 mmu-miR-343 mmu-miR-15b-5p mmu-miR-3089-5p mmu-miR-129-1-3p mmu-miR-665-3p mmu-miR-804
